Organism: Homo sapiens
Source: Enrichr library GO Biological Process 2026
Set type: genes annotated to a Gene Ontology biological process
Resource: http://www.geneontology.org/

Genes (37):
- ANK2 (ankyrin 2)
- ANK3 (ankyrin 3)
- ATP1A1 (ATPase Na+/K+ transporting subunit alpha 1)
- B2M (beta-2-microglobulin)
- BCL2 (BCL2 apoptosis regulator)
- CACNA2D1 (calcium voltage-gated channel auxiliary subunit alpha2delta 1)
- CAMK2B (calcium/calmodulin dependent protein kinase II beta)
- CAMK2G (calcium/calmodulin dependent protein kinase II gamma)
- CASR (calcium sensing receptor)
- DRD2 (dopamine receptor D2)
- DRD3 (dopamine receptor D3)
- EPB41 (erythrocyte membrane protein band 4.1)
- GRIN3B (glutamate ionotropic receptor NMDA type subunit 3B)
- HFE (homeostatic iron regulator)
- KCNE1 (potassium voltage-gated channel subfamily E regulatory subunit 1)
- KCNG3 (potassium voltage-gated channel modifier subfamily G member 3)
- KCNG4 (potassium voltage-gated channel modifier subfamily G member 4)
- NKAIN1 (sodium/potassium transporting ATPase interacting 1)
- NKAIN2 (sodium/potassium transporting ATPase interacting 2)
- NKAIN3 (sodium/potassium transporting ATPase interacting 3)
- NKAIN4 (sodium/potassium transporting ATPase interacting 4)
- NOS1 (nitric oxide synthase 1)
- ORAI1 (ORAI calcium release-activated calcium modulator 1)
- P2RX4 (purinergic receptor P2X 4)
- P2RX7 (purinergic receptor P2X 7)
- PER1 (period circadian regulator 1)
- PLN (phospholamban)
- SIK1 (salt inducible kinase 1)
- SLC30A6 (solute carrier family 30 member 6)
- SLC31A2 (solute carrier family 31 member 2)
- SLN (sarcolipin)
- SPTBN4 (spectrin beta, non-erythrocytic 4)
- SRI (sorcin)
- STIM1 (stromal interaction molecule 1)
- TMX1 (thioredoxin related transmembrane protein 1)
- WNK1 (WNK lysine deficient protein kinase 1)
- YWHAH (tyrosine 3-monooxygenase/tryptophan 5-monooxygenase activation protein eta)

Gene set: Regulation of Metal Ion Transport (GO:0010959)
